CDC7 (Homo sapiens): relations recorded in curated interaction databases

CDC7 interacts with AMY1A (IntAct/BioGRID) [PMID 32707033]; AMY1B (IntAct/BioGRID) [PMID 32707033]; AMY1C (IntAct/BioGRID) [PMID 32707033]; APP (BioGRID) [PMID 21832049]; BANP (IntAct/BioGRID) [PMID 32296183]; CALCOCO2 (IntAct/BioGRID) [PMID 32296183]; CAPZB (BioGRID) [PMID 35271311]; CCNF (BioGRID) [PMID 33729478]; CCNH (BioGRID) [PMID 35271311]; CDK2 (BioGRID) [PMID 10846177, 17927916]; CDK4 (BIND/IntAct/BioGRID) [PMID 15232106]; CDK7 (BioGRID) [PMID 35271311]; CDK9 (IntAct/BioGRID) [PMID 21988832]; CDKN1A (BIND/IntAct/BioGRID) [PMID 15232106]; CDKN2A (BIND/IntAct/BioGRID) [PMID 15232106]; CENPJ (BioGRID) [PMID 24613305]; CETN2 (BioGRID) [PMID 35271311]; CHAF1A (IntAct/BioGRID) [PMID 16826239]; CILK1 (BioGRID) [PMID 16954377]; CLEC16A (BioGRID) [PMID 36538041]; CLSPN (BioGRID) [PMID 18084324, 23598722]; COLGALT1 (IntAct/BioGRID) [PMID 32707033]; CSNK2A2 (BioGRID) [PMID 35271311]; CUL3 (BioGRID) [PMID 35563538]; DBF4 (BIND/IntAct/DIP/BioGRID) [PMID 10373557, 10523313, 10846177, 12614612, 16899510, 16912045 and 9 more].
CDC7 interacts with DBF4B (IntAct/BioGRID) [PMID 12065429, 26186194, 28514442, 33961781]; DISC1 (IntAct) [PMID 31413325]; DTD1 (BioGRID) [PMID 25258324]; DVL2 (BioGRID) [PMID 36398662]; E2F1 (BIND) [PMID 12808131]; EGLN3 (BioGRID) [PMID 26972000]; ERCC1 (BioGRID) [PMID 35271311]; ERCC2 (BioGRID) [PMID 35271311]; ERCC3 (BioGRID) [PMID 35271311]; ERCC4 (BioGRID) [PMID 35271311]; ERCC5 (BioGRID) [PMID 35271311]; FXR1 (IntAct/BioGRID) [PMID 32296183]; GMEB2 (IntAct/BioGRID) [PMID 32296183]; GOLGA2 (IntAct/BioGRID) [PMID 32296183]; GOLGA6A (IntAct/BioGRID) [PMID 32296183]; GPT (IntAct/BioGRID) [PMID 21988832]; GRHPR (IntAct/BioGRID) [PMID 21988832]; GTF2H1 (BioGRID) [PMID 35271311]; GTF2H2 (BioGRID) [PMID 35271311]; GTF2H2C (BioGRID) [PMID 35271311]; GTF2H2C_2 (BioGRID) [PMID 35271311]; GTF2H3 (BioGRID) [PMID 35271311]; GTF2H4 (BioGRID) [PMID 35271311]; GTF2H5 (BioGRID) [PMID 35271311]; HADHB (IntAct/BioGRID) [PMID 32707033].
CDC7 interacts with HDGFL2 (BioGRID) [PMID 33961781]; HHIPL1 (BioGRID) [PMID 33961781]; HMBOX1 (IntAct/BioGRID) [PMID 32296183]; HMGA2 (IntAct/BioGRID) [PMID 32707033]; HOMEZ (BioGRID) [PMID 32296183]; HTT (IntAct) [PMID 32814053]; ICE1 (IntAct/BioGRID) [PMID 30021884]; IFT122 (IntAct/BioGRID) [PMID 27173435]; IGF2BP2 (IntAct/BioGRID) [PMID 32707033]; IKZF1 (IntAct/BioGRID) [PMID 32296183]; IKZF3 (IntAct/BioGRID) [PMID 32296183]; IKZF4 (IntAct/BioGRID) [PMID 32296183]; IL13RA2 (BioGRID) [PMID 33961781]; IMMT (IntAct/BioGRID) [PMID 32707033]; KMT2E (BioGRID) [PMID 26678539]; LZTS1 (IntAct/BioGRID) [PMID 32296183]; MAPK6 (IntAct/BioGRID) [PMID 26972000]; MCM10 (BIND/IntAct/BioGRID) [PMID 15232106]; MCM2 (IntAct/BioGRID) [PMID 10846177, 12614612, 16446360, 16826239, 16899510, 17927916 and 5 more]; MCM3 (BIND/IntAct/BioGRID) [PMID 9250678, 15232106]; MCM4 (BioGRID) [PMID 10846177, 12614612, 22540012]; MCM5 (BioGRID) [PMID 12614612]; MCM6 (BioGRID) [PMID 10846177, 22540012]; MCM7 (BioGRID) [PMID 10846177, 12614612, 22540012]; MCMBP (IntAct) [PMID 22540012, 24299456].
CDC7 interacts with MEOX2 (BioGRID) [PMID 32296183]; MNAT1 (BioGRID) [PMID 35271311]; MRPL2 (IntAct/BioGRID) [PMID 32707033]; MTUS2 (IntAct/BioGRID) [PMID 32296183]; NDUFB2 (BioGRID) [PMID 32296183]; NUP210 (IntAct/BioGRID) [PMID 32707033]; ORC1 (BioGRID) [PMID 12614612]; ORC5 (BIND/IntAct/BioGRID) [PMID 15232106]; ORC6 (BIND/IntAct/BioGRID) [PMID 12614612, 15232106]; PAF1 (BioGRID) [PMID 26344197]; PGK1 (BioGRID) [PMID 30392930]; PLEKHA4 (BioGRID) [PMID 31091453]; PLOD1 (IntAct/BioGRID) [PMID 32707033]; PRC1 (BioGRID) [PMID 31586073]; PREB (BioGRID) [PMID 35271311]; PSIP1 (BioGRID) [PMID 23508102]; RACK1 (IntAct/BioGRID) [PMID 32707033]; RAD18 (BioGRID) [PMID 21098111]; RAD23B (BioGRID) [PMID 35271311]; RBFOX1 (BioGRID) [PMID 36736316]; RBFOX2 (BioGRID) [PMID 36736316]; RBFOX3 (BioGRID) [PMID 36736316]; RIPK4 (IntAct/BioGRID) [PMID 26972000]; SERTAD2 (IntAct/BioGRID) [PMID 32296183]; SHLD2 (BioGRID) [PMID 30154076].
CDC7 interacts with SLC16A11 (IntAct) [PMID 28666119]; SLX4 (BioGRID) [PMID 37071664]; SOCS6 (BioGRID) [PMID 28883622]; STAM2 (IntAct/BioGRID) [PMID 32296183]; TAF1 (BIND) [PMID 12808131]; TMBIM6 (IntAct/BioGRID) [PMID 32296183]; TOB1 (BioGRID) [PMID 23066029]; TRIM27 (IntAct/BioGRID) [PMID 32296183]; TRIM37 (IntAct/BioGRID) [PMID 32296183]; TSNAXIP1 (IntAct/BioGRID) [PMID 32296183]; TSPY1 (BioGRID) [PMID 32296183]; TSPY10 (IntAct/BioGRID) [PMID 32296183]; TSPY3 (BioGRID) [PMID 32296183]; TWF1 (IntAct/BioGRID) [PMID 32707033]; XPA (BioGRID) [PMID 35271311]; XPC (BioGRID) [PMID 35271311]; XPO1 (BioGRID) [PMID 26673895]; ZBTB10 (IntAct/BioGRID) [PMID 32296183]; ZBTB26 (IntAct/BioGRID) [PMID 32296183]; ZBTB8B (IntAct/BioGRID) [PMID 32296183].
CDC7 is in a complex with DBF4 (CORUM) [PMID 10523313].